Organism: Homo sapiens
Source: Harmonizome dataset GO Molecular Function Annotations 2015
Set type: molecular function

Genes (17):
- CETP (cholesteryl ester transfer protein)
- ABCA1 (ATP binding cassette subfamily A member 1)
- ABCG8 (ATP binding cassette subfamily G member 8)
- APOE (apolipoprotein E)
- APOA5 (apolipoprotein A5)
- ABCA13 (ATP binding cassette subfamily A member 13)
- APOA2 (apolipoprotein A2)
- ABCA4 (ATP binding cassette subfamily A member 4)
- APOB (apolipoprotein B)
- ABCA7 (ATP binding cassette subfamily A member 7)
- STAR (steroidogenic acute regulatory protein)
- ABCG1 (ATP binding cassette subfamily G member 1)
- ABCG4 (ATP binding cassette subfamily G member 4)
- STARD3 (StAR related lipid transfer domain containing 3)
- APOA1 (apolipoprotein A1)
- ABCG5 (ATP binding cassette subfamily G member 5)
- ABCA12 (ATP binding cassette subfamily A member 12)

Set: cholesterol transporter activity
Enables the directed movement of cholesterol into, out of or within a cell, or between cells. Cholesterol is the principal sterol of vertebrates and the precursor of many steroids, including bile acids and steroid hormones. (Gene Ontology, GO_0017127)
Link: http://amigo.geneontology.org/amigo/term/GO:0017127
